Extracellular lysophospholipase D (E-NPP2)
Therapeutic Target Database, clinical trial target

Gene: ENPP2
Synonyms: LysoPLD; Ectonucleotide pyrophosphatase/phosphodiesterase family member 2; E-NPP 2; Autotaxin; ATX
Class: Phosphoric diester hydrolase
EC number: EC 3.1.4.39
Function: Hydrolyzes lysophospholipids to produce the signaling molecule lysophosphatidic acid (LPA) in extracellular fluids. Major substrate is lysophosphatidylcholine. Also can act on sphingosylphosphorylcholine producing sphingosine-1-phosphate, a modulator of cell motility. Can hydrolyze, in vitro, bis-pNPP, to some extent pNP-TMP, and barely ATP. Involved in several motility-related processes such as angiogenesis and neurite outgrowth. Acts as an angiogenic factor by stimulating migration of smooth muscle cells and microtubule formation. Stimulates migration of melanoma cells, probably via a pertussis toxin-sensitive G protein. May have a role in induction of parturition. Possible involvement in cell proliferation and adipose tissue development (Probable). Tumor cell motility-stimulating factor.

Drugs by highest clinical status
Phase 2: Cudetaxestat
Patented: PMID28447479-Compound-24; Tetra-hydro-carboline derivative 2 (inhibitor); Pyrido/pyrrolo-fused pyrimidine derivative 1 (inhibitor); PMID28447479-Compound-14 (inhibitor); Pyrimidinone derivative 5 (inhibitor); Heteroaromatic ring derivative 3 (inhibitor); Pyrazolo[3,4-c]pyridine derivative 1 (inhibitor); Pyrazole derivative 87 (inhibitor); Pyridine and pyrimidine derivative 1 (inhibitor); Imidazopyrimidinone derivative 1 (inhibitor); PMID28447479-Compound-21 (inhibitor); Octahydro-pyrrolo[3,4-c]-pyrrole derivative 1 (inhibitor); Complex heterocyclic compound 1 (inhibitor); PMID28447479-Compound-20 (inhibitor); PMID28447479-Compound-22; Heteroaromatic ring derivative 4 (inhibitor); Dihydropyrido pyrimidine derivative 1 (inhibitor); PMID28447479-Compound-4 (inhibitor); Heteroaromatic ring derivative 1 (inhibitor); Heteroaromatic ring derivative 2 (inhibitor); PMID28447479-Compound-26 (agonist); Tetra-hydro-carboline derivative 1 (inhibitor); PMID28447479-Compound-11 (inhibitor); PMID28447479-Compound-23; Piperazine derivative 8; PMID28447479-Compound-27 (agonist); PMID28447479-Compound-10 (inhibitor)
